Hydrocephalus
Homo sapiens, Comparative Toxicogenomics Database

Identifier: MESH:D006849

Marker or mechanism genes (8):
- THAS (thoracoabdominal syndrome): PMID 4039891
- HYDIN (HYDIN axonemal central pair apparatus protein): PMID 12719380, 19029900
- TXN (thioredoxin): PMID 31310794
- IFT122 (intraflagellar transport 122): PMID 20493458
- SIN3A (SIN3 transcription regulator family member A): PMID 27399968
- CCND2 (cyclin D2): PMID 29642246
- CCDC88C (coiled-coil and HOOK domain protein 88C): OMIM 236600
- CRPPA (CDP-L-ribitol pyrophosphorylase A): PMID 22522421
